# metallopeptidase activity

Organism: Homo sapiens
Source: Gene Ontology annotations
Aspect: molecular function
Evidence codes: EXP inferred from experiment; IBA biological aspect of ancestor; IDA direct assay; IEA electronic annotation; IMP mutant phenotype; ISS sequence or structural similarity; NAS non-traceable author statement; TAS traceable author statement

Catalysis of the hydrolysis of peptide bonds by a mechanism in which water acts as a nucleophile, one or two metal ions hold the water molecule in place, and charged amino acid side chains are ligands for the metal ions.

Genes annotated directly (45):
- LNPEP (leucyl and cystinyl aminopeptidase): enables, TAS PMID:9177475; IEA
- ADAM8 (ADAM metallopeptidase domain 8): enables, IDA (has input TNFRSF8; has input FCER2; occurs in B cell; part of signal release) PMID:12777399; IDA PMID:15220135; IDA PMID:17548643; IEA
- ADAM18 (ADAM metallopeptidase domain 18): enables, TAS PMID:10395895; IEA
- ADAMTS7 (ADAM metallopeptidase with thrombospondin type 1 motif 7): enables, TAS PMID:10464288; IEA
- ADAM10 (ADAM metallopeptidase domain 10): enables, IDA PMID:12475894; IMP PMID:12535668; IEA
- ADAM11 (ADAM metallopeptidase domain 11): enables, TAS PMID:9693107; IEA
- ADAM9 (ADAM metallopeptidase domain 9): enables, IMP PMID:12535668; IEA
- BRCC3 (BRCA1/BRCA2-containing complex subunit 3): enables, IMP PMID:17525341; IMP PMID:19214193; IMP PMID:19261746
- ADAM21 (ADAM metallopeptidase domain 21): enables, TAS PMID:9469942; IEA
- PITRM1 (pitrilysin metallopeptidase 1): enables, EXP PMID:19962426; EXP PMID:26697887
- AFG3L2 (AFG3 like matrix AAA peptidase subunit 2): enables, IMP PMID:27642048; IEA
- PSMD14 (proteasome 26S subunit, non-ATPase 14): enables, TAS PMID:19214193
- ADAMTS5 (ADAM metallopeptidase with thrombospondin type 1 motif 5): enables, TAS PMID:10438522; IDA PMID:21370305; IDA PMID:33719441; IEA
- BMP1 (bone morphogenetic protein 1): enables, NAS PMID:7798260; IEA
- CHMP1A (charged multivesicular body protein 1A): enables, TAS PMID:8863740
- PAPPA2 (pappalysin 2): enables, IDA PMID:11264294; IEA
- ANPEP (alanyl aminopeptidase, membrane): enables, TAS PMID:2564851; IEA
- ADAMTS8 (ADAM metallopeptidase with thrombospondin type 1 motif 8): enables, TAS PMID:10438512; IEA
- PAPPA (pappalysin 1): enables, IDA PMID:10077652; NAS PMID:10913121; IEA
- MMP3 (matrix metallopeptidase 3): enables, IDA PMID:9573338; IEA
- MMP23B (matrix metallopeptidase 23B): enables, NAS PMID:9740677; IEA
- ADAM29 (ADAM metallopeptidase domain 29): enables, TAS PMID:10512762; IEA
- ADAMTS9 (ADAM metallopeptidase with thrombospondin type 1 motif 9): enables, TAS PMID:10936055; IDA PMID:12514189; IEA
- ACE2 (angiotensin converting enzyme 2): enables, IDA PMID:10924499; IEA; IBA
- MEP1A (meprin A subunit alpha): enables, IDA PMID:22923609; IEA
- MMP2 (matrix metallopeptidase 2): enables, IDA PMID:31879982; IEA
- ADAM12 (ADAM metallopeptidase domain 12): enables, TAS PMID:9417060; IEA
- ADAM2 (ADAM metallopeptidase domain 2): enables, TAS PMID:9041139; IEA
- ADAM28 (ADAM metallopeptidase domain 28): enables, TAS PMID:10587367; IDA (has input FCER2) PMID:12777399; IEA
- ADAM30 (ADAM metallopeptidase domain 30): enables, TAS PMID:10512762; IEA
- ADAMTS13 (ADAM metallopeptidase with thrombospondin type 1 motif 13): enables, TAS PMID:11557746; IEA
- COPS5 (COP9 signalosome subunit 5): enables, IMP PMID:19214193
- ECEL1 (endothelin converting enzyme like 1): enables, TAS PMID:9931490; IEA
- ADAMTS1 (ADAM metallopeptidase with thrombospondin type 1 motif 1): enables, TAS PMID:10438512; IEA
- MMP9 (matrix metallopeptidase 9): enables, IDA PMID:26514923; IEA
- ADAM17 (ADAM metallopeptidase domain 17): enables, IMP PMID:12535668; IDA (has input TNF; part of inflammatory response) PMID:12777399; IMP PMID:38771644; IEA
- ADAMTS6 (ADAM metallopeptidase with thrombospondin type 1 motif 6): enables, TAS PMID:10464288; IEA
- ADAM15 (ADAM metallopeptidase domain 15): enables, IDA (has input FCER2) PMID:12777399; TAS PMID:9516430; IEA
- ADAMTS4 (ADAM metallopeptidase with thrombospondin type 1 motif 4): enables, TAS PMID:10356395; IDA PMID:21370305; IEA
- ADAM20 (ADAM metallopeptidase domain 20): enables, TAS PMID:9469942; IEA
- MMP7 (matrix metallopeptidase 7): enables, IDA PMID:15297466; IDA PMID:26482249; IEA
- ADAMTS2 (ADAM metallopeptidase with thrombospondin type 1 motif 2): enables, TAS PMID:10417273; IEA
- ACE (angiotensin I converting enzyme): enables, IDA PMID:1320019; IDA PMID:1668266; IDA PMID:17077303; TAS PMID:2554286; 4 more
- ADAM23 (ADAM metallopeptidase domain 23): enables, TAS PMID:9693107; IEA
- ERAP2 (endoplasmic reticulum aminopeptidase 2): enables, IDA PMID:12799365; IEA

Genes annotated directly: enables, IEA (61):
ENPEP KEL LTA4H MMP21 ADAM33 ADAMDEC1 MMP15 MMP13 MMP12 MMP26 AOPEP ADAMTS20 ADAMTS17 ECE2 ERAP1 TRHDE ADAM22 MMP17 MIPEP NPEPPS AMZ1 MMP25 PHEX MMP20 THOP1
MMP11 ADAMTS14 MEP1B MMEL1 EEF1AKMT4-ECE2 RNPEP MMP19 LVRN ADAMTS12 MMP14 MMP8 ADAMTS19 ZMPSTE24 MME ADAMTS16 NLN RNPEPL1 ADAMTS3 MMP28 ADAMTS18 MMP10 MMP1 TLL2 ADAM7 ADAM19
ECE1 NPEPPSP1 ADAMTS10 MMP16 MMP27 AMZ2 ADAMTS15 ASTL ADAM32 TLL1 MMP24

Further genes annotated to more specific terms (76):
- XPNPEP3 (X-prolyl aminopeptidase 3)
- ERMP1 (endoplasmic reticulum metallopeptidase 1)
- UQCRC2 (ubiquinol-cytochrome c reductase core protein 2)
- RCE1 (Ras converting CAAX endopeptidase 1)
- CPA2 (carboxypeptidase A2)
- CPZ (carboxypeptidase Z)
- CPO (carboxypeptidase O)
- XPNPEP1 (X-prolyl aminopeptidase 1)
- PRCP (prolylcarboxypeptidase)
- METAP1D (methionyl aminopeptidase type 1D, mitochondrial)
- CPN1 (carboxypeptidase N subunit 1)
- ATP23 (ATP23 metallopeptidase and ATP synthase assembly factor homolog)
- CLCA1 (chloride channel accessory 1)
- CPD (carboxypeptidase D)
- CPQ (carboxypeptidase Q)
- CPXM1 (carboxypeptidase X, M14 family member 1)
- VASH2 (vasohibin 2)
- IDE (insulin degrading enzyme)
- TRABD2A (TraB domain containing 2A)
- CLCA4 (chloride channel accessory 4)
- CNDP2 (carnosine dipeptidase 2)
- FOLH1 (folate hydrolase 1)
- PMPCB (peptidase, mitochondrial processing subunit beta)
- NRDC (nardilysin convertase)
- CIROP (ciliated left-right organizer metallopeptidase)
- CLCA2 (chloride channel accessory 2)
- PREP (prolyl endopeptidase)
- AGBL1 (AGBL carboxypeptidase 1)
- XPNPEP2 (X-prolyl aminopeptidase 2)
- CPB2 (carboxypeptidase B2)
- DNPEP (aspartyl aminopeptidase)
- EIF3H (eukaryotic translation initiation factor 3 subunit H)
- AGBL4 (AGBL carboxypeptidase 4)
- LMLN (leishmanolysin like peptidase)
- CPXM2 (carboxypeptidase X, M14 family member 2)
- DPP3 (dipeptidyl peptidase 3)
- MYSM1 (Myb like, SWIRM and MPN domains 1)
- METAP2 (methionyl aminopeptidase 2)
- PEPD (peptidase D)
- STAMBPL1 (STAM binding protein like 1)
- TRABD2B (TraB domain containing 2B)
- CPB1 (carboxypeptidase B1)
- MBTPS2 (membrane bound transcription factor peptidase, site 2)
- YBEY (ybeY metalloendoribonuclease)
- LAP3 (leucine aminopeptidase 3)
- MATCAP1 (microtubule associated tyrosine carboxypeptidase 1)
- DPEP2 (dipeptidase 2)
- SPG7 (SPG7 matrix AAA peptidase subunit, paraplegin)
- PRSS2 (serine protease 2)
- AGBL2 (AGBL carboxypeptidase 2)
- CPA5 (carboxypeptidase A5)
- STAMBP (STAM binding protein)
- CPM (carboxypeptidase M)
- CNDP1 (carnosine dipeptidase 1)
- PMPCA (peptidase, mitochondrial processing subunit alpha)
- NUDT16 (nudix hydrolase 16)
- NAALAD2 (N-acetylated alpha-linked acidic dipeptidase 2)
- MPND (MPN domain containing)
- DPEP1 (dipeptidase 1)
- CPA1 (carboxypeptidase A1)
- VASH1 (vasohibin 1)
- METAP1 (methionyl aminopeptidase 1)
- YME1L1 (YME1 like 1 ATPase)
- KLK7 (kallikrein related peptidase 7)
- OMA1 (OMA1 zinc metallopeptidase)
- CPA3 (carboxypeptidase A3)
- CPA6 (carboxypeptidase A6)
- EIF3F (eukaryotic translation initiation factor 3 subunit F)
- CPA4 (carboxypeptidase A4)
- AGTPBP1 (ATP/GTP binding carboxypeptidase 1)
- FOLH1B (folate hydrolase 1B (pseudogene))
- AGBL3 (AGBL carboxypeptidase 3)
- CPE (carboxypeptidase E)
- AGBL5 (AGBL carboxypeptidase 5)
- TMPRSS6 (transmembrane serine protease 6)
- SPRTN (SprT-like N-terminal domain)

Identifier: GO:0008237
Parent terms: is a peptidase activity
Child terms with annotated genes: metalloendopeptidase activity (109); metalloexopeptidase activity (71); metal-dependent deubiquitinase activity (9)
